Abnormal buccal mucosa morphology
Homo sapiens, Human Phenotype Ontology gene annotations

An abnormality of a buccal mucosa.

Identifier: HP:3000019
Synonyms: Abnormality of buccal mucosa; Abnormality of cheek mucosa; Abnormality of inside lining of cheek
Parent terms: is a Abnormal cheek morphology
Child terms with annotated genes: Oral mucosal papule (2)

Genes with this phenotype in their diseases (1):
- CYP26C1 (cytochrome P450 family 26 subfamily C member 1): Focal facial dermal dysplasia type IV (ORPHA:398189, very frequent)

Further genes annotated to more specific terms (2):
PRDM10 FLCN
